# lung vasculature development

Organism: Xenopus tropicalis
Source: Gene Ontology annotations
Aspect: biological process
Evidence codes: ISS sequence or structural similarity

The biological process whose specific outcome is the progression of a lung vasculature from an initial condition to its mature state. This process begins with the formation of the lung vasculature and ends with the mature structure. The lung vasculature is composed of the tubule structures that carry blood or lymph in the lungs.

Genes annotated directly (1):
- tcf21 (transcription factor 21): acts upstream of or within, ISS

Identifier: GO:0060426
Synonyms: pulmonary vasculature development
Parent terms: is a vasculature development; part of lung development
